Organism: Drosophila melanogaster
Source: Gene Ontology annotations
Aspect: molecular function
Evidence codes: IMP mutant phenotype

Genes annotated directly (1):
- zld (zelda): enables, IMP PMID:30008320

Further genes annotated to more specific terms (3):
- Nup98-96 (Nucleoporin 98-96kD)
- Trl (Trithorax-like)
- CG11504 (uncharacterized protein)

GO term: chromatin loop anchoring activity
Bridging together two DNA loop anchors together, maintaining a chromatin loop.
Identifier: GO:0140587
Synonyms: chromosomal loop binding; DNA loop binding
Parent terms: is a chromatin DNA binding; is a DNA-DNA tethering activity
Child terms with annotated genes: promoter-enhancer loop anchoring activity (3)
